# neuroblast division (GO:0055057)

Organism: Caenorhabditis elegans
Source: WormEnrichr library GO Biological Process AutoRIF
Set type: genes linked to the term through PubMed papers that mention both

Genes (55):
ani-1, aptf-2, aptf-4, bar-1, bris-1, cdc-25.2, cdh-3, ceh-20, cfz-2, cnt-2, cwn-1, cya-1, cya-2, dnj-11, dsh-2, egl-1, egl-13, egl-20, egl-27, egl-44, egl-46, egl-5, ham-1, hlh-14, insc-1,
kin-1, lin-11, lin-17, lin-32, lin-39, lin-44, lin-5, lit-1, mab-5, mes-1, mom-5, mop-25.2, mpk-1, nhr-25, par-1, pig-1, pop-1, rho-1, rnf-1, rol-6, src-1, strd-1, sys-1, tbx-2, toe-2,
unc-62, unc-85, unc-86, vab-3, wrm-1
